# PMC10704547__F1

Organism: Homo sapiens
Source: Harmonizome dataset PFOCR Pathway Figure Associations 2024
Set type: pathway
Association: protein-pathway associations extracted from figures in published literature
Measurement: association by literature curation

AhR ligand-activated pathways mediate anticancer activities in breast cancer cells (Pathway Figure Optical Character Recognition, )

Genes (9):
AHR, ARNT, BAX, CDK4, CYP1A1, CYP1A2, CYP1B1, NOTCH1, SOX4

Study: PMC10704547
Link: https://pfocr.wikipathways.org/figures/PMC10704547__F1.html
